Disease: Vascular Diseases
Species: Homo sapiens
Database: DisGeNET, all sources
UMLS: C0042373
Class: Disease or Syndrome

Score 0.3 or more (17):
- TIMP1 (TIMP metallopeptidase inhibitor 1)
- MTHFR (methylenetetrahydrofolate reductase)
- TNF (tumor necrosis factor)
- SOD2 (superoxide dismutase 2)
- VKORC1 (vitamin K epoxide reductase complex subunit 1)
- ALDH2 (aldehyde dehydrogenase 2 family member)
- GCG (glucagon)
- LGALS3 (galectin 3)
- AHR (aryl hydrocarbon receptor)
- EPO (erythropoietin)
- HGF (hepatocyte growth factor)
- MYLK (myosin light chain kinase)
- PKD2 (polycystin 2, transient receptor potential cation channel)
- SLC12A3 (solute carrier family 12 member 3)
- MYL9 (myosin light chain 9)
- FBLN5 (fibulin 5)
- ADM2 (adrenomedullin 2)

Score 0.1 to 0.3 (16):
- AGT (angiotensinogen)
- APOE (apolipoprotein E)
- COL4A1 (collagen type IV alpha 1 chain)
- CRP (C-reactive protein)
- ACE (angiotensin I converting enzyme)
- ENG (endoglin)
- FLI1 (Fli-1 proto-oncogene, ETS transcription factor)
- HMOX1 (heme oxygenase 1)
- NOS3 (nitric oxide synthase 3)
- NOTCH3 (notch receptor 3)
- SERPINE1 (serpin family E member 1)
- PON1 (paraoxonase 1)
- TGFB1 (transforming growth factor beta 1)
- VEGFA (vascular endothelial growth factor A)
- SIRT1 (sirtuin 1)
- RNF213 (ring finger protein 213)

Score below 0.1, mostly text-mined (655):
AGER, IL6, NFE2L2, CETP, GABPA, OLR1, REN, ACTA2, CBS, DECR1, LPA, NR3C2, PLG, EDN1, EGR1, ELN, PPARG, THBS1, VWF, PLA2G7, ADIPOQ, ADM, GLA, IGF1, IL1A,
IL1B, LDLR, MMP9, MPO, TNFRSF11B, TREX1, CRB1, ADA2, PCSK9, MIR145, ACTB, ALB, ANGPT1, ANGPT2, APOB, VPS51, CAV1, CD40LG, CDKN2A, F3, HP, IFNA1, IFNA13, MTR, NOS2,
CCL2, KL, ACE2, LOC102724560, ABO, ACVRL1, AGTR1, AIF1, APOA1, APP, CAD, CAT, FGF2, CXCL8, IL17A, LPL, SMAD3, MGP, NOTCH1, PPARD, PPIA, S100B, CXCL12, SELE, TEK,
THBD, TM7SF2, APLN, GCA, SAMHD1, CD274, NOX4, TRPM7, STING1, SIRT1-AS, APLNR, AHSG, AOC2, APOC3, BGLAP, BGN, BMP4, BRCA1, ENTPD1, CCR5, CSF2, CTLA4, CTSL, CYBB, EDNRA,
ESR1, F2, FCGR3A, FCGR3B, FGF1, FOS, FOSB, FOSL2, MTOR, G6PD, GDF2, HIF1A, NR4A1, IFNG, IL10, ITGB2, JUN, JUNB, JUND, KDR, LEP, LMNA, LTA, SMAD2, NF1,
NOS1, OSM, P2RX7, PDE4A, PLA2G1B, PLXNA2, PRKAA1, MAPK7, HTRA1, PSMD9, PTGS2, PTX3, MOK, SELP, SGK1, SLPI, SPP1, STAT3, STAT5A, STAT5B, TGFA, TLR2, TNFRSF1A, TP53, CRISP2,
TTR, VTN, CXCR4, TFEB, FGF23, AOC3, CREG1, KLF4, LIPG, HDAC9, TRAF3IP2, IL24, ACKR5, CABIN1, SETD2, ISYNA1, TET2, MRTFA, IFIH1, P2RY12, SPZ1, MYOCD, NLRP3, PRSS55, MIR126,
MIR21, MIR221, H3P10, SERPINA3, ABCA4, ACP5, ADA, ADAM8, ADAR, ADCY9, ADH1B, ADRA1A, ADRA2B, AKT1, AKR1B1, ALOX5, AMH, ANG, ANXA2, APC, APEX1, BIRC3, APOH, KLK3, ABCC6,
ARF6, RHOA, ARR3, ATOX1, AXL, ADGRB1, BCL6, CEACAM1, BHMT, BRS3, KLF5, BTF3P11, BUB1B, CALR, CAPN1, CAPN2, CASP3, CASR, CBL, KRIT1, MS4A1, CD28, CD34, CD36, CD40,
CD47, CD59, CDC20, CDC42, CDH5, CDKN1B, CLU, CCR3, CCR7, LTB4R, COMP, CORT, CPB2, CRH, CRMP1, CSF3, VCAN, CST3, CCN2, CTH, CTSV, CTSS, CXADR, CYBA, CYP2C9,
CYP19A1, DCN, DDB2, DDOST, DLAT, DLD, DMD, DNASE1, DNM2, DNMT3A, DPP4, DUSP5, ECM1, EDN2, EFNB3, EGF, ELANE, ELF3, ENO2, MECOM, F2R, F5, F7, F10, ACSL1,
PTK2B, FAT1, FBN1, FCN2, FGA, FGB, FGG, FHL2, VEGFD, FOXC1, FOXM1, FOXO3, FLII, FLNA, FMR1, FOLR2, FSHMD1A, GATA2, GATA6, GBP1, GCH1, GLP1R, GPI, CXCR3, GPR42,
NR3C1, GZMB, H2AZ1, HBA1, HBA2, CFH, HLA-DRB1, HLA-E, HMGB1, HMGCR, HMGA1, HSPA1A, HSPA4, HSPA6, HSPB1, HSPB2, HSP90AA1, TNC, ICAM1, IFI27, IGFBP5, CCN1, IL2, IL4, IL6R,
IL6ST, CXCL10, EIF3E, IRF3, JAK3, KCNMA1, KCNN4, KLKB1, KRT7, LAD1, LAMP2, LGALS3BP, LIF, LIFR, LIPC, LMO7, LOXL1, LRP6, SMAD4, MAOA, MAOB, MAPT, MBL2, MME, MMP2,
MMP8, MMP13, MMP14, MSRA, MT-CO2, MT-ND5, MTRR, MYO1E, NDP, NDUFV1, GNE, NOTCH2, CCN3, PNP, NPPB, P2RX1, P2RX3, P2RX4, P2RX5, P2RY1, P2RY2, FURIN, PAEP, PAFAH1B1, PAH,
PAWR, PDE4D, PF4V1, CFP, PI3, PIK3CA, PIK3CB, PIM1, PIK3CD, PIK3CG, PIN1, PLA2G2A, PLAU, PPARA, PREP, PRKAA2, PRKAB1, PRKAR1A, PRKCA, PRKCB, PKN1, MAP2K5, PROC, PROS1, PSEN1,
PTEN, PTGIR, PTPN1, PTPN11, PTPRB, RAC1, RAF1, RARRES2, RASA1, RBP4, RENBP, REST, RGS1, RHO, ROS1, RPGR, S100A1, SORT1, S100A4, S100A8, S100A9, SAI1, ATXN1, SCN2A, CCL4,
CCL18, CXCL6, CXCL5, SELL, SLC2A1, SLC2A4, SLC5A2, SLC6A4, SMPD1, SOAT1, SORL1, SPG7, SRF, SSTR4, ST2, STAT1, STIM1, SUV39H1, TAL1, HNF1A, PRDX2, TERT, TGFBR1, TGFBR2, TLR4,
TMSB4X, TNFRSF1B, TP73, TRAF6, TRPC1, TXN, UCHL1, UCP2, UTRN, VCAM1, VDAC1, VEGFB, VHL, VIM, WNT5A, WRN, YWHAZ, LRP8, PLA2G6, IKBKG, CYP4F2, DENR, THOC5, PDE5A, TNFRSF11A,
SOCS2, PROM1, NR1I2, HSPB3, KALRN, F2RL3, P2RX6, LPAR2, NOG, S1PR2, LONP1, CCL4L2, ABCG1, HDAC4, KEAP1, MAGI2, WDR1, NR1I3, HDAC5, PDCD6IP, SH2B3, DNM1L, NR1H3, LRPPRC, NAMPT,
ABI2, CEBPZ, LPCAT3, TRIM13, RAMP2, KLF2, NOD1, CIB1, ZNRD2, PROCR, CXCL13, SH2B2, TXNIP, PDPN, POSTN, CXCR6, DCTN6, TNFSF13B, NOXA1, HPSE, PPARGC1A, RALBP1, BTG3, RIPK3, ESM1,
ADAMTS13, FSTL1, ADAMTS7, KLK8, VASH1, MLXIP, MMRN1, P2RX2, CUL9, KDM6B, MPRIP, ARL6IP1, MMD, SMUG1, DAPK2, BACE1, CADM1, POU2F3, RAB26, PTPN22, FGF21, DKK3, DKK2, TRIB2, KLF15,
MYLIP, EFEMP2, DUOX2, TAS2R10, SOST, TMED7, EGFL7, ANGPT4, SCLY, DUOX1, TLR9, TREM2, SOX18, KRT20, DLL4, PGPEP1, AGGF1, SETD5, YY1AP1, CHDH, FLVCR2, CCDC88A, APOM, PDGFC, SPHK2,
ACKR3, MRTFB, NLGN2, DOCK6, CXCL16, FAM3A, ABCG8, GGCT, FTO, BRCC3, NDNF, MYH14, EHMT1, PDGFD, COL18A1, ARHGAP24, ANTXR1, TRIM63, ORAI1, KRT90P, TSLP, IL33, NEXN, PRRT2, C1QTNF1,
FBXO32, CTHRC1, APOA5, ACTRT1, PLB1, DAB2IP, SYNPO2, DCP1B, TET3, MARCHF8, PHACTR1, COPD, OR10A4, HOXA-AS2, SCARA5, BPIFA4P, C1QTNF9, PWAR4, GEN1, TICAM2, ENHO, CCL4L1, C1QTNF12, C1QL3, MIR125A,
MIR143, MIR155, MIR197, MIR19A, MIR200B, MIR210, MIR22, MIR222, MIR25, MIR320A, MIR34A, MIR133B, MIR423, MIR424, MIR146B, MIR193B, CXADRP1, MIR628, CCR2, CDKN2B-AS1, ZGLP1, C20orf181, HOXA-AS3, TMED7-TICAM2, P2RX5-TAX1BP3,
MIR4463, SMILR, NKILA, MTCO2P12, H3P23
